basal labyrinth
Homo sapiens, Harmonizome dataset COMPARTMENTS Text-mining Protein Localization Evidence Scores

A region in the lower half of some cells formed from extensive infoldings of the basal plasma membrane; includes cytoplasm adjacent to the infolded membrane. (Gene Ontology, GO_0033774)

Set type: cellular component
Association: protein-cellular component associations from automated text-mining of biomedical literature
Measurement: association by text-mining

Genes (16):
- ENPEP (glutamyl aminopeptidase)
- DPP7 (dipeptidyl peptidase 7)
- DPP4 (dipeptidyl peptidase 4)
- ANK2 (ankyrin 2)
- GGT1 (gamma-glutamyltransferase 1)
- TBK1 (TANK binding kinase 1)
- LAP3 (leucine aminopeptidase 3)
- UTRN (utrophin)
- DNAH8 (dynein axonemal heavy chain 8)
- CTSC (cathepsin C)
- ANPEP (alanyl aminopeptidase, membrane)
- KRT14 (keratin 14)
- FTL (ferritin light chain)
- FTH1 (ferritin heavy chain 1)
- AVP (arginine vasopressin)
- KLK3 (kallikrein related peptidase 3)
